Organism: Homo sapiens
Source: Enrichr library lncHUB lncRNA Co-Expression
Set type: genes whose expression correlates most with the named gene across public RNA-seq samples
Resource: https://amp.pharm.mssm.edu/lnchub/

Genes (100):
ATAD5, AURKB, BIRC5, BLM, BRCA1, C9orf43, CCDC138, CCNB2, CDC25C, CDC45, CDCA5, CDKN3, CDT1, CENPH, CENPK, CENPM, CENPU, CEP152, CHAF1A, CPSF3, CSK, CWF19L1, DDX39A, DTYMK, DUT,
EDC3, EXOSC2, EZH2, FANCB, FANCD2, FANCD2OS, FANCG, FANCI, FEN1, GINS2, H2AZ1, HASPIN, HMMR, HROB, KIF15, KIF23, KIFC1, KNL1, LRR1, LSM2, MAD2L1, MCM5, MEMO1, MND1, MTFR2,
NCAPG, NCAPH, NEIL3, NOL12, NUDT1, NUP37, NUSAP1, OIP5, ORC1, ORC6, PARPBP, PCLAF, PHF5A, PLK4, POC1A, POLA2, POLE2, POLR1H, PPCDC, PRIM1, PSMA4, RAD51, RAD54L, RCCD1, REXO5,
RNASEH2A, RNASEH2B, RPLP1, RUMY1, RUMY2, RUMY3, RUMY4, SAAL1, SGO1, SKA1, SNRNP40, SNRPA1, SPC25, SUV39H1, SUV39H2, TDP1, TEFM, TIMM8A, TIPIN, TRAIP, UBL7, VRK1, WDR76, XRCC3, ZWILCH

Gene list: UBL7-AS1
